microRNA set: phosphatidylinositol bisphosphate binding
Species: Homo sapiens
Database: miEAA, miRPathDB GO Molecular function mature

microRNAs (3):
hsa-miR-19a-3p, hsa-miR-206, hsa-miR-548o-3p
